MP_DECREASED_COMPACT_BONE_MASS
Mus musculus, MSigDB 2026.2.Mm, Mammalian Phenotype Ontology

less than normal total amount of compact bone tissue contained in the skeleton

Exact source: MP:0010962

Members (10):
- Mgp (matrix Gla protein)
- Clstn3 (calsyntenin 3)
- Pkd1 (polycystin 1, transient receptor potential channel interacting)
- Sfrp4 (secreted frizzled-related protein 4)
- Lrp5 (low density lipoprotein receptor-related protein 5)
- Cd40 (CD40 antigen)
- Mchr1 (melanin-concentrating hormone receptor 1)
- Wdr4 (WD repeat domain 4)
- Il10 (interleukin 10)
- Cd40lg (CD40 ligand)
